Curated gene-disease associations, DisGeNET
Organism: Homo sapiens

Poliomyelitis, Nonpoliovirus: PVR
Poliomyelitis, Preparalytic: PVR
Polyarteritis Nodosa: ADA2
Polyarthralgia: CSF3, MVK
Polycystic Kidney Disease, Potter Type I, with Microbrachycephaly, Hypertelorism, and Brachymelia: ALG9
Polycystic kidneys, severe infantile with tuberous sclerosis: PKD1, TSC2
Polydactyly preaxial type 1: GLI1
Polydactyly, Postaxial, Type A1: GLI3, CCND2, FAM92A
Polydactyly, preaxial 4: GLI3
Polydipsia: LEP
Polyendocrinopathies, Autoimmune: AIRE
Polyglandular Deficiency Syndrome, Persian-Jewish Type: AIRE
Polyglandular Type I Autoimmune Syndrome: AIRE
Polyglandular Type III Autoimmune Syndrome: AIRE
Polyglucosan Body Disease, Adult Form: GBE1
Polyglucosan body myopathy type 1: RBCK1
Polyhydramnios: IGF2
Polyhydramnios, Megalencephaly, And Symptomatic Epilepsy: STRADA
Polymicrogyria: ADGRG1, MN1
Polymicrogyria With Optic Nerve Hypoplasia: TUBA8
Polymicrogyria, Bilateral Occipital: FIG4
Polymyoclonus: MECP2
Polyneuropathy, Critical Illness: EPO, SCP2, PNPLA6
Polyneuropathy, Familial: EPO, SCP2, PNPLA6
Polyneuropathy, Hearing Loss, Ataxia, Retinitis Pigmentosa, And Cataract: ABHD12
Polyneuropathy, Motor: EPO, SCP2, PNPLA6
Polyostotic fibrous dysplasia: GNAS
Polyposis Syndrome, Hereditary Mixed, 2: BMPR1A
Polyvalvular heart disease syndrome: TAB2
Pompe's disease adult onset: GAA
Pontiac Fever: IFNG, TLR5
Pontocerebellar Hypoplasia Type 2A: TSEN54
Pontocerebellar Hypoplasia Type 2B: TSEN2
Pontocerebellar Hypoplasia Type 2C: TSEN34
Pontocerebellar Hypoplasia Type 6: RARS2
Popliteal pterygium syndrome: IRF6
Porencephaly: COL4A2, COL4A1
Porencephaly, Type 1, Autosomal Dominant: COL4A1, COL4A2
Porokeratosis: SART3
Porokeratosis of Mibelli: PMVK, MVK
